# aromatic amino acid family metabolic process

Organism: Homo sapiens
Source: Harmonizome dataset GO Biological Process Annotations
Set type: biological process
Association: gene-biological process associations from curated gene annotations
Measurement: association by literature curation

The chemical reactions and pathways involving aromatic amino acid family, amino acids with aromatic ring (phenylalanine, tyrosine, tryptophan). (Gene Ontology, GO_0009072)

Genes (28):
AADAT, ACMSD, AFMID, ATP7A, DCT, FAH, GCDH, GSTZ1, HAAO, HGD, HPD, HPDL, IDO1, IDO2, KMO, KYAT1, KYAT3, KYNU, PAH, PCBD1, QDPR, SPR, TAT, TDO2, TH,
TPH1, TPH2, TYR

Link: http://amigo.geneontology.org/amigo/term/GO:0009072
